Organism: Homo sapiens
Source: Harmonizome dataset TargetScan Predicted Conserved microRNA Targets
Set type: microRNA
Association: target gene-microRNA associations predicted using conserved miRNA seed sequences
Measurement: association by computational motif search

Genes (15):
- SMG1 (SMG1 nonsense mediated mRNA decay associated PI3K related kinase)
- MSC (musculin)
- SRCIN1 (SRC kinase signaling inhibitor 1)
- PEDS1 (plasmanylethanolamine desaturase 1)
- VGF (VGF nerve growth factor inducible)
- NEUROG2 (neurogenin 2)
- SYNGAP1 (synaptic Ras GTPase activating protein 1)
- TNRC6B (trinucleotide repeat containing adaptor 6B)
- GRM4 (glutamate metabotropic receptor 4)
- MAGI2 (membrane associated guanylate kinase, WW and PDZ domain containing 2)
- KIF1C (kinesin family member 1C)
- POMT2 (protein O-mannosyltransferase 2)
- ARK2C (arkadia (RNF111) C-terminal like ring finger ubiquitin ligase 2C)
- TRPS1 (transcriptional repressor GATA binding 1)
- SOX13 (SRY-box transcription factor 13)

Gene list: hsa-miR-3605-3p
Link: http://www.targetscan.org/cgi-bin/targetscan/vert_70/targetscan.cgi?mirg=hsa-miR-3605-3p
